Phox/Bem1p
Homo sapiens, Harmonizome dataset InterPro Predicted Protein Domain Annotations

Link: https://www.ebi.ac.uk/interpro/entry/IPR000270
Set type: protein domain
Association: protein-protein domain associations by sequence similarity to domain signatures
Measurement: association by computational motif search

Genes (14):
- MAP2K5 (mitogen-activated protein kinase kinase 5)
- MAP3K2 (mitogen-activated protein kinase kinase kinase 2)
- MAP3K3 (mitogen-activated protein kinase kinase kinase 3)
- NBR1 (NBR1 autophagy cargo receptor)
- NCF2 (neutrophil cytosolic factor 2)
- NCF4 (neutrophil cytosolic factor 4)
- NOXA1 (NADPH oxidase activator 1)
- PARD6A (par-6 family cell polarity regulator alpha)
- PARD6B (par-6 family cell polarity regulator beta)
- PARD6G (par-6 family cell polarity regulator gamma)
- PRKCI (protein kinase C iota)
- PRKCZ (protein kinase C zeta)
- SQSTM1 (sequestosome 1)
- TFG (trafficking from ER to golgi regulator)
